# guanosine

Organism: Homo sapiens
Source: Harmonizome dataset GeneRIF Biological Term Annotations
Set type: biological term
Association: gene-biological term associations from literature-supported statements describing functions of genes
Measurement: association by literature curation

A purine nucleoside in which guanine is attached to ribofuranose via a beta-N(9)-glycosidic bond. (Chemical Entities of Biological Interest Ontology, CHEBI_16750)

Genes (32):
ADRB2, AKAP5, APEX1, ARF6, ARHGEF26, ATL1, DHX9, ENO2, FMR1, GCH1, GFM1, GMPR2, HEXA, HMOX1, HRAS, IQGAP1, NOS2, NOS3, PDE5A, PNP, PREB, PRKG1, RAB3A, RAC1, RACGAP1,
RAN, RHOA, SAR1A, SLC29A1, SNUPN, TGS1, TRAPPC2
